SK-HEP-1
Homo sapiens, Enrichr library DepMap WG CRISPR Screens Broad CellLines 2019

Set type: genes whose CRISPR knockout reduces the fitness of a cancer cell line
Resource: https://depmap.org/

Genes (299):
AAAS, ABT1, ACD, ACOT4, ACSL3, ACTR3, ADAT3, ADPRS, AGO1, AHCYL1, AKIRIN1, ALG8, API5, APOLD1, ARID1A, ARMC5, ARMH1, ARPC5, ASF1B, ATMIN, ATP23, ATP5F1A, ATP5PB, ATP5PF, ATP6V0D1,
BICDL2, BOLA2, BRAF, BRD8, C17orf58, C19orf25, C3orf38, C8orf33, CABP4, CAMLG, CAPN1, CAPRIN1, CASKIN1, CBFB, CCDC144A, CCNB1IP1, CCP110, CDH5, CENPF, CEP55, CHRND, CKAP2, CLCC1, CLK2, COMMD8,
COX11, CRAMP1, CS, CTDNEP1, CTU1, CYB5B, CYP4F11, DAXX, DAZAP1, DCANP1, DCPS, DDX19B, DDX39B, DERL2, DET1, DIS3L, DNAJC13, DNAJC19, DOLPP1, DOT1L, DPF2, DPPA3, E2F3, EEF1E1, EGLN2,
ELMO2, ELOF1, EMC2, EMC6, ENKD1, ENSA, EPC1, EPC2, ESPN, FADD, FAM153B, FANCF, FANCG, FANCM, FECH, FGFR1, FITM2, FLII, FOXM1, FPGS, GATAD2A, GEMIN2, GGCX, GOLGA8N, GPAT2,
GPR137, GPX2, GSTM4, GTF3C3, H1-4, H2AC12, H2AC14, H2BC21, H2BC3, H3-5, H3C1, H4C12, H4C16, HAX1, HCLS1, HCRTR1, HES6, HNF1A, HNRNPA1L2, HNRNPCL1, IFNA8, IFNLR1, IHO1, IL17D, INTS12,
IPPK, JUN, KAT14, KCND3, KCNK4, KCTD10, KDSR, KIAA1143, KIF20A, KIF20B, KMT2B, KMT5A, KRT28, KRT31, KRTAP15-1, LGALS3BP, LIN52, LRP4, LRRC37A, LSM10, MAP3K11, MAPRE1, MARCHF5, MARCKS, MATK,
MDC1, MDM2, MDM4, MEMO1, MEN1, MEX3A, MGAT1, MIMS1, MIX23, MORF4L1, MPND, MRM2, MRPL22, MRPL48, MSL1, MSRB1, MTF1, MTRF1L, MUS81, MZF1, NDUFB2, NFATC2IP, NFKBIB, NOA1, NPIPB6,
NR2F2, NRP2, NSUN4, NUP37, OPA1, OR10C1, OR4N4, OR8I2, OVCA2, OXA1L, PALB2, PAQR4, PARN, PCSK9, PEX26, PFKFB4, PHF23, PIAS1, PIP5K1A, PLCD1, PLGLB2, POC1A, PPM1G, PRAMEF5, PRMT7,
PSMB10, PSMD9, PSME3, PSMF1, PTTG1, RAB18, RAC3, RAD51B, RBFOX2, RBM4, RER1, RFWD3, RNF123, RPL13A, RPL26L1, SAFB2, SAMD4A, SCAF4, SDHAF1, SERF2, SH3PXD2A, SIMC1, SLBP, SLC1A5, SLC35B2,
SLFNL1, SMARCA2, SOCS3, SOX10, SP2, SP3, SPG21, SPICE1, SPRING1, SREBF1, ST13, STN1, STRA13, STRIP2, STRN3, SUPT20H, SYNCRIP, SYVN1, TACR1, TADA1, TAF1A, TAF3, TAF5L, TAF6L, TAS2R10,
TBC1D28, TEAD1, TEAD3, TEAD4, THUMPD1, TIGD1, TIPRL, TLX1NB, TMEM127, TMEM167A, TMEM208, TMEM240, TMEM38A, TMEM64, TNFRSF8, TP53BP2, TRIT1, TTC31, TUBB4A, TUBD1, TUSC2, TXNDC17, UBAP2L, UBE4B, UBIAD1,
UGT2B11, UPF3A, USH1G, USP1, UTP6, VDAC1, VPS54, WBP1L, WDR48, WDTC1, WNK4, WWTR1, XYLT2, YAP1, ZBTB7A, ZC3H10, ZEB2, ZFP36L1, ZGRF1, ZNF24, ZNF335, ZNHIT1, ZSWIM8, ZZZ3
